GO term: tRNA pseudouridine(38-40) synthase activity
Species: Mus musculus
Database: Gene Ontology annotations
Description: Catalysis of the reaction: uridine(38/39/40) in tRNA = pseudouridine(38/39/40) in tRNA. Modifies uridine(38), uridine(39) and/or uridine(40) in tRNA.
Identifier: GO:0160147
Synonyms: PSUI activity; tRNA pseudouridylate synthase
Parent terms: is a tRNA pseudouridine synthase activity
Aspect: molecular function
Evidence codes: EXP inferred from experiment; IEA electronic annotation; ISO sequence orthology; ISS sequence or structural similarity

Genes annotated directly (2):
- Pus1 (pseudouridine synthase 1): enables, EXP PMID:10094309; IEA
- Pusl1 (pseudouridylate synthase-like 1): enables, IEA; ISS; ISO
